GO term: regulation of vascular endothelial growth factor receptor signaling pathway
Species: Bos taurus
Database: Gene Ontology annotations
Description: Any process that modulates the frequency, rate or extent of vascular endothelial growth factor receptor signaling pathway activity.
Identifier: GO:0030947
Synonyms: regulation of vascular endothelial growth factor receptor signalling pathway; regulation of VEGF receptor signaling pathway; regulation of VEGF receptor signalling pathway
Parent terms: is a regulation of signal transduction; is a regulation of cellular response to growth factor stimulus
Regulates: regulates vascular endothelial growth factor receptor signaling pathway
Child terms with annotated genes: negative regulation of vascular endothelial growth factor receptor signaling pathway (6); positive regulation of vascular endothelial growth factor receptor signaling pathway (4)
Aspect: biological process
Evidence codes: IBA biological aspect of ancestor; IEA electronic annotation

Genes annotated directly (4):
- DLL1 (delta like canonical Notch ligand 1): involved in, IEA
- HIF1AN (hypoxia inducible factor 1 subunit alpha inhibitor): involved in, IBA
- NRP1 (neuropilin 1): involved in, IBA
- TMEM204 (transmembrane protein 204): involved in, IBA

Further genes annotated to more specific terms (10):
- CADM4 (cell adhesion molecule 4)
- GRB10 (growth factor receptor bound protein 10)
- MT3 (metallothionein 3)
- PRKD2 (protein kinase D2)
- NEDD4 (NEDD4 E3 ubiquitin protein ligase)
- PRKCB (protein kinase C beta)
- EMILIN1 (elastin microfibril interfacer 1)
- DAB2IP (DAB2 interacting protein)
- PTPN1 (protein tyrosine phosphatase non-receptor type 1)
- MMRN2 (multimerin 2)
